Organism: Homo sapiens
Source: Harmonizome dataset PFOCR Pathway Figure Associations 2024
Set type: pathway
Association: protein-pathway associations extracted from figures in published literature
Measurement: association by literature curation

Genes (10):
CCND2, CDH1, CDH2, CTNNB1, CXCR6, GC, MTOR, SOX4, TWIST1, VEGFA

Gene list: PMC10150895__F2
Emerging role of long non-coding RNA JPX in malignant processes and potential applications in cancers (Pathway Figure Optical Character Recognition, )
Study: PMC10150895
Link: https://pfocr.wikipathways.org/figures/PMC10150895__F2.html
